Organism: Drosophila melanogaster
Source: GTRD 18.06
Method: at least one ChIP-seq meta-cluster of the factor in the promoter, -1000 to +100 bp from the transcription start site

Bound genes (898):
14-3-3epsilon, 140up, AANATL7, Ac13E, Ac78C, Acbp1, Acsf2, Act5C, Ada3, Adck1, Adgf-A2, Aef1, alc, Alg3, Alh, Alp12, alphaCOP, amon, AMPdeam, anox, aph-1, APP-BP1, apt, Aptx, Arl1,
Arl5, armi, Arp5, Art3, aru, AsnS, ASPP, asRNA:CR11538, asRNA:CR43481, asRNA:CR44065, asRNA:CR44429, asRNA:CR44512, asRNA:CR44866, asRNA:CR44960, asRNA:CR45682, asRNA:CR45908, asRNA:CR45928, Atat, Atet, Atf3, Atg17, Atg18a, Atg2, Atg4b, Atg9,
ATPsynC, Aven, ball, barc, bark, bbg, bbx, bcd, Bdp1, Bem46, Best1, betaggt-I, bgcn, bib, blw, Boot, bowl, Brf, brm, brwl, Btk, Bulli, bves, C1GalTA, CAH3,
CalpB, CAP, CBP, CCT8, Cdc16, Cdk12, Cdk4, Cds, CenG1A, CG10077, CG10098, CG10147, CG10338, CG10383, CG10467, CG10479, CG10527, CG10555, CG10584, CG10602, CG10660, CG10747, CG10802, CG10804, CG10898,
CG11089, CG11151, CG11309, CG11357, CG1142, CG11964, CG12093, CG12099, CG12118, CG12194, CG12299, CG12316, CG1236, CG12402, CG12643, CG1275, CG12935, CG13016, CG13018, CG13085, CG13126, CG13185, CG13390, CG13501, CG13631,
CG13671, CG13807, CG13896, CG13919, CG13921, CG13933, CG14100, CG14207, CG14352, CG14434, CG14636, CG14711, CG14762, CG14853, CG14968, CG15019, CG15111, CG15118, CG15141, CG15237, CG15387, CG15390, CG15646, CG15771, CG1607,
CG1635, CG1640, CG1662, CG17075, CG17121, CG17260, CG17294, CG17646, CG17726, CG17778, CG17834, CG1785, CG17896, CG1792, CG17982, CG18128, CG18428, CG18549, CG18622, CG1888, CG1907, CG1943, CG2004, CG2100, CG2246,
CG2258, CG2540, CG2608, CG2698, CG2921, CG2930, CG2993, CG3009, CG3032, CG30349, CG30411, CG31145, CG31174, CG31224, CG31368, CG31381, CG31431, CG31638, CG31808, CG31875, CG31886, CG32022, CG32115, CG32176, CG32182,
CG32243, CG32276, CG3253, CG32767, CG32808, CG32982, CG33116, CG33229, CG33514, CG34038, CG34056, CG34126, CG34195, CG34213, CG34231, CG3437, CG34417, CG3552, CG3587, CG3609, CG3625, CG3638, CG3698, CG3744, CG3788,
CG3792, CG3857, CG3909, CG3961, CG4042, CG4049, CG42260, CG42327, CG42353, CG42360, CG42361, CG42374, CG42379, CG42380, CG42381, CG42394, CG42808, CG4294, CG4297, CG43102, CG4313, CG43293, CG43658, CG43736, CG44286,
CG4440, CG44569, CG4496, CG4497, CG45064, CG45065, CG4558, CG4586, CG4593, CG4658, CG4707, CG4709, CG4743, CG4829, CG4860, CG5001, CG5098, CG5254, CG5339, CG5535, CG5611, CG5757, CG5846, CG5910, CG5953,
CG6178, CG6204, CG6345, CG6415, CG6511, CG6550, CG6565, CG6962, CG7029, CG7071, CG7099, CG7156, CG7183, CG7208, CG7220, CG7246, CG7330, CG7379, CG7394, CG7536, CG7632, CG7639, CG7656, CG7694, CG7737,
CG7747, CG7841, CG7988, CG8004, CG8034, CG8036, CG8067, CG8079, CG8132, CG8142, CG8188, CG8306, CG8320, CG8353, CG8360, CG8372, CG8531, CG8788, CG8841, CG8892, CG9004, CG9399, CG9471, CG9522, CG9662,
CG9743, CG9815, CG9921, CG9948, CG9981, chb, Chd1, CHES-1-like, chif, CHMP2B, chn, Chro, Cht11, Cip4, cnc, Cnep1r2, CngA, cnn, Cnx99A, conu, Coq3, Coq4, Coq7, corolla, Cox17,
cpo, Cpsf6, CR15345, Csl4, CstF64, Ctf4, cu, cuff, CycE, Cyp6u1, Cyt-c1L, D19B, da, Daao1, Daxx, Dci, DEF8, deltaCOP, Dh31-R, dlp, DnaJ-H, dnc, Doa, Dp, Dp1,
Dpit47, dpr14, dpr20, Drat, ds, dsd, Dsp1, DUBAI, dup, Dus2, Dys, Dysb, E(spl)mdelta-HLH, E(z), E23, ed, eEF1gamma, eIF1, eIF2Bbeta, eIF4EHP, eIF5B, eIF6, Eip75B, elav, elm,
Elp5, Eno, Ent2, Eogt, Epg5, ERR, Faf2, FBgn0003328, FBgn0026370, FBgn0028336, FBgn0033356, FBgn0035416, FBgn0036999, FBgn0037010, FBgn0052226, FBgn0053199, FBgn0086031, FBgn0086080, FBgn0259700, FBgn0259704, FBgn0259705, FBgn0264816, FBgn0265180, FBgn0265191, Fbxl4,
Fem-1, Fer1HCH, Fer2LCH, Fhos, Fkbp14, fliI, Fmo-2, for, fray, frc, Fsn, FucTB, Fur1, fws, gammaTub23C, Gapdh2, garz, gce, Gcn5, Gdap2, GlcT, Glyp, Gmd, Gmppa, Golgin245,
Golgin97, Gpat4, Gprk2, Grip71, gro, Gs2, GstE13, hdm, heca, Helz, Hem, Hexo2, Hibch, His2Av, Hmg-2, Hmt4-20, HP1b, Hpf1, Hrd3, Hs2st, Hs3st-A, Hsc70-5, Hsp26, Hsp27, htk,
htl, Icmt, Ide, Idh3g, IleRS, imd, Ing5, Ino80, IntS4, IntS6, Irbp18, ITP, jar, jigr1, JMJD6, Jwa, Kah, Kal1, Kank, Karl, Keap1, Kmn2, l(1)G0320, l(2)gd1, l(3)72Dn,
l(3)L1231, lace, Lamtor3, larp, Ldh, Lectin-galC1, lin-52, Liprin-beta, Lmpt, lncRNA:CR31044, lncRNA:CR31840, lncRNA:CR32660, lncRNA:CR33218, lncRNA:CR34335, lncRNA:CR42657, lncRNA:CR42794, lncRNA:CR42862, lncRNA:CR43287, lncRNA:CR43399, lncRNA:CR43704, lncRNA:CR43716, lncRNA:CR43963, lncRNA:CR44149, lncRNA:CR44222, lncRNA:CR44281,
lncRNA:CR44331, lncRNA:CR44339, lncRNA:CR44365, lncRNA:CR44366, lncRNA:CR44503, lncRNA:CR44619, lncRNA:CR44651, lncRNA:CR44723, lncRNA:CR44810, lncRNA:CR44895, lncRNA:CR44966, lncRNA:CR45168, lncRNA:CR45345, lncRNA:CR45541, lncRNA:CR45595, lncRNA:CR45643, lncRNA:CR45645, lncRNA:CR45650, lncRNA:CR45668, lncRNA:CR45693, lncRNA:CR45721, lncRNA:CR45888, lncRNA:CR45906, lncRNA:flam, lncRNA:Hsromega,
loj, Lon, Lpin, Lpt, Mad, magu, Mal-A5, mars, Max, mbl, Mec2, MED15, MED27, mei-41, Mer, Mettl5, MFS10, MFS18, mgl, Mgstl, Mical, MICU3, mir-375, mir-4949, mir-4981,
Mkk4, mlt, Mnat9, Mnt, Mob2, Moe, Mon1, moody, Mppe, mrj, mRpL20, mRpL23, mRpL24, mRpL4, mRpL41, mRpS10, mRpS2, mRpS23, mRpS6, mrt, msi, Msp300, Msr-110, Mtap, mtd,
mthl1, Mtl, mTor, mts, mtSSB, Mur2B, Muted, Myo95E, MYPT-75D, NC2alpha, ND-24, ND-ASHI, Ndf, nebu, nej, Nepl19, Nepl20, NimC4, ninaG, NK7.1, Npc2b, Ns2, Nuak, Nubp2, Nup160,
Nup37, nxf4, Obp99b, or, Or88a, orb, org-1, osp, OtopLa, out, oxt, p38a, P5CDh1, pad, Pal1, PAN3, papi, par-6, pasi1, Patsas, Pax, pbl, pck, Pde6, pdgy,
Pdp, Pdrg1, pds5, Pex10, Pex11ab, Pex11c, Pex14, Pex16, Pex6, Pgant1, Pgk, Pgm1, ph-d, ph-p, Phf5a, phr6-4, Phs, Phyhd1, Pi3K21B, pico, Piezo, PIG-A, PIG-F, PIG-M, PIG-Q,
pigs, Pld3, PNPase, pnut, pod1, PolD2, Polr2B, Polr2J, Polr3E, POSH, Poxm, prage, pre-mod(mdg4)-AB, pre-mod(mdg4)-AD, pre-mod(mdg4)-AE, pre-mod(mdg4)-C, pre-mod(mdg4)-E, pre-mod(mdg4)-U, pre-mod(mdg4)-V, pre-mod(mdg4)-W, pre-mod(mdg4)-X, pre-mod(mdg4)-Y, psq, Ptpa, Ptpmeg2,
PTPMT1, px, Pyroxd1, pyx, Rab39, Rab3GAP1, Rab5, Rack1, RanGAP, RapGAP1, rdgC, Rdh1, rdog, rdx, Reck, RecQ5, regucalcin, Reph, Reps, Rgl, RhoBTB, RhoGAP16F, RhoGAP71E, RhoGDI, RhoGEF4,
Rint1, Ripalpha, RluA-1, Rme-8, Rnp4F, RnrS, row, RpL17, RpL22, RpL28, RpL34b, RpL7, RpS16, RpS27, RpS28b, Rrp1, Rrp40, Rsbp15, Rtel1, Rtnl1, rumi, SAK, Samuel, Sarm, sau,
scaRNA:MeU1b-A234, scaRNA:MeU5-C46, scat, SCCRO4, scny, sdk, sds22, sea, Sec61alpha, Sema1a, SerRS, Sesn, Setd3, SF2, sff, sgg, sgll, Shc, shep, sick, Sirt1, Sk2, SkpA, SLIRP1, SLIRP2,
sls, slv, sm, SMC6, smg, Smg5, Smyd3, SNF4Agamma, snoRNA:Me28S-A982a, snoRNA:Me28S-G2173, snoRNA:Me28S-G3255a, snoRNA:Or-aca5, snoRNA:Or-CD11a, snoRNA:Or-CD11b, snoRNA:Or-CD11c, snoRNA:Psi28S-1175a, snoRNA:Psi28S-1232, snoRNA:Psi28S-2949, SNRPG, Snx21, sotv, Sox102F, Sox14, SoYb, sp3,
spidey, spoon, spri, spt4, Sptr, Sptz, sqh, Src64B, SrpRbeta, Sry-delta, Ssl1, SsRbeta, sti, Stt3A, stumps, Sur-8, sut1, swa, Syx4, Taf2, Taf4, Taf5, Tak1, Tango2, tank,
TBC1d7, Tcs5, TH1, ThrRS, Tim17b1, Timp, tin, Tina-1, Tmem18, Tmem63, tmod, Tmx3, Tob, Toll-7, Tom7, Top1, tou, TP53INP, tral, TRAM, Treh, trh, Trmt6, tRNA:Asp-GTC-1-4, tRNA:Gln-TTG-2-1,
tRNA:Ile-AAT-1-9, tRNA:Leu-CAA-2-2, tRNA:Met-CAT-1-2, tRNA:Tyr-GTA-1-7, tRNA:Tyr-GTA-1-8, Tsp42Eg, Tsp42El, Tsp5D, tst, tth, tty, Tusp, tutl, twz, tyn, tzn, U2af50, Uba2, Ucp4A, Ufsp1, Ugalt, Uhg4, unc-5, uno, Unr,
usp, Usp12-46, ver, Vha100-2, Vha16-5, Vha68-1, Vps33B, Vps36, Vps50, vri, wda, Wdr37, Xbp1, Xe7, yin, yki, Ykt6, Ype, Z600, Zaf1, zf30C, Zn72D, ZnT63C

Factor: az2
